methotrexate transmembrane transporter activity (GO:0015350)
Homo sapiens, miEAA, GO Annotations indirect mature

microRNAs (40):
hsa-miR-1238-5p hsa-miR-125b-5p hsa-miR-130a-3p hsa-miR-130b-3p hsa-miR-138-1-3p hsa-miR-16-5p hsa-miR-18a-3p hsa-miR-1909-5p hsa-miR-19a-3p hsa-miR-19b-3p hsa-miR-301a-3p hsa-miR-301b-3p hsa-miR-3613-3p hsa-miR-3666 hsa-miR-3682-5p hsa-miR-4295 hsa-miR-4422 hsa-miR-449b-3p hsa-miR-4511 hsa-miR-454-3p hsa-miR-4658 hsa-miR-4668-5p hsa-miR-4713-5p hsa-miR-4758-5p hsa-miR-484
hsa-miR-518a-5p hsa-miR-527 hsa-miR-548e-5p hsa-miR-561-3p hsa-miR-580-3p hsa-miR-607 hsa-miR-629-3p hsa-miR-6790-5p hsa-miR-6793-3p hsa-miR-6814-5p hsa-miR-6844 hsa-miR-6867-3p hsa-miR-6895-5p hsa-miR-8081 hsa-miR-93-5p
